# PMC3651127-pone.0064231.s001.docx-0-Table S1 Down-regulation Of NF-κB Target Genes In DDRGK1 Depleted U2OS Cells 1

Organism: Homo sapiens
Source: Enrichr library Rummagene signatures
Set type: gene sets mined from supplementary tables of open-access papers
Resource: https://rummagene.com/

Labelled down (68):
ADH1A ADH1B ADH1C ADORA2A AGT AHCTF1 ALOX12 ART1 ATP1A2 BCL2 C4BPA CCL18 CCL3 CCL3L1 CCL3L3 CCL5 CCND1 CCR7 CD209 CD80 CD86 CDX1 CFLAR CLDN2 COL1A2
CSF3 CX3CL1 CXCR6 CYP2E1 DMP1 DPYD EBI3 EPO ERBB2 FASLG HPSE IFI44L IFNG IL10 IL12B IL1B IL2RA IRF2 LBP LIPG MAP4K1 MMP9 NOS1 NOS2 NOX1
OPRM1 PAX8 PDE7A PDYN PGR PTPN13 PYCARD SAA1 SAA2 SCNN1A SELP SNAI1 STAT5A TERT TFPI2 TGM1 TNFRSF9 TREM1

Study: PMC3651127
